Organism: Drosophila melanogaster
Source: FlyBase phenotype annotations (phenotypic class, or the anatomical structure affected)

Genes whose perturbation gives this phenotype (2):
- insc (inscuteable): insc<3> PMID:7615665
- rho (rhomboid): rho<5> PMID:8426233

Phenotype: muscle cell of abdominal 3 ventral oblique muscle 1
Any muscle cell (FBbt:00005074) that is part of some abdominal 3 ventral oblique muscle 1 (FBbt:00058562).
Identifier: FBbt:00000747
Synonyms: A3 VO1 cell
Parent terms: is a muscle cell of A1-7 ventral oblique muscle 1; is a abdominal 3 ventral oblique muscle cell; part of abdominal 3 ventral oblique muscle 1
